PRENYLAMINE
Homo sapiens, Probes & Drugs

Targets (31):
- ADRA2B (adrenoceptor alpha 2B): biochemical pActivity 5.77
- SLC6A3 (solute carrier family 6 member 3): biochemical pActivity 5.33
- MC4R (melanocortin 4 receptor): biochemical pActivity 5.19
- ADRB1 (adrenoceptor beta 1): biochemical pActivity 5.17
- HTR2A (5-hydroxytryptamine receptor 2A): biochemical pActivity 5.47
- SCN1A (sodium voltage-gated channel alpha subunit 1): biochemical pActivity 6.52
- GHSR (growth hormone secretagogue receptor): biochemical pActivity 5.52
- CACNA1D (calcium voltage-gated channel subunit alpha1 D): biochemical pActivity 6.68
- HRH1 (histamine receptor H1): biochemical pActivity 5.1
- SCN5A (sodium voltage-gated channel alpha subunit 5): blocker; biochemical pActivity 5.6; cellular pActivity 5.38; drug target
- DRD3 (dopamine receptor D3): biochemical pActivity 5.62
- AMPC: biochemical pActivity 5.25
- DRD2 (dopamine receptor D2): biochemical pActivity 5.54
- SCN3A (sodium voltage-gated channel alpha subunit 3): biochemical pActivity 6.52
- SCN2A (sodium voltage-gated channel alpha subunit 2): biochemical pActivity 6.52
- CNR1 (cannabinoid receptor 1): biochemical pActivity 5.1
- MYLK2 (myosin light chain kinase 2): inhibitor
- CACNA1C (calcium voltage-gated channel subunit alpha1 C): biochemical pActivity 6.68
- OPRM1 (opioid receptor mu 1): biochemical pActivity 5.75
- ADRA2C (adrenoceptor alpha 2C): biochemical pActivity 5.64
- SLC6A4 (solute carrier family 6 member 4): biochemical pActivity 4.75
- ADORA3 (adenosine A3 receptor): biochemical pActivity 4.81
- CACNA1S (calcium voltage-gated channel subunit alpha1 S): biochemical pActivity 6.68
- OPRK1 (opioid receptor kappa 1): biochemical pActivity 6.42
- CALM1 (calmodulin 1): inhibitor; drug target
- HTR1A (5-hydroxytryptamine receptor 1A): biochemical pActivity 6.02
- CALM: biochemical pActivity 5.75
- KCNH2 (potassium voltage-gated channel subfamily H member 2): biochemical pActivity 6.13; cellular pActivity 7.19
- SLC6A2 (solute carrier family 6 member 2): biochemical pActivity 5.64
- ADRB2 (adrenoceptor beta 2): biochemical pActivity 5.46
- ADRA1A (adrenoceptor alpha 1A): biochemical pActivity 6.06
